Compounds and their targets, Probes & Drugs
Organism: Homo sapiens
Each line gives the genes, then the name.

PIK3CD (biochemical pActivity 6.19); PIK3CB (biochemical pActivity 5.3); PRKDC (biochemical pActivity 4.69) -> LTURM 36
PIK3CD (biochemical pActivity 6.6); TYRO3 (biochemical pActivity 6.52); JAK1 (cellular pActivity 6.9) -> INCB-052793
PIK3CD (biochemical pActivity 6.71) -> PF-376304
PIK3CD (biochemical pActivity 7.09) -> ML336
PIK3CD (biochemical pActivity 7.6) -> TGR-1202
PIK3CD (biochemical pActivity 7.72) -> IHMT-PI3Kδ-372
PIK3CD (biochemical pActivity 7.82) -> PD128643
PIK3CD (biochemical pActivity 7.93) -> PD134716
PIK3CD (biochemical pActivity 7.97) -> TYM-3-98
PIK3CD (biochemical pActivity 8.05); PIK3CG (biochemical pActivity 8.6) -> IDELALISIB
PIK3CD (biochemical pActivity 8.15) -> GS-9901
PIK3CD (biochemical pActivity 8.22); PIK3CA (biochemical pActivity 7.77); PIK3CB (biochemical pActivity 6.62) -> PD129035
PIK3CD (biochemical pActivity 8.52); PIK3CG (biochemical pActivity 7.33); PIK3CA (biochemical pActivity 5.83) -> PD134667
PIK3CD (biochemical pActivity 9.2); PIK3R1 (biochemical pActivity 9.2); PIK3CB (biochemical pActivity 7.1) -> compound 20f [PMID: 28520415]
PIK3CD (inhibitor; biochemical pActivity 6.7) -> GSK1379944A
PIK3CD (inhibitor; biochemical pActivity 6.82) -> SKF-97255
PIK3CD (inhibitor; biochemical pActivity 6.85) -> GSK1379732A
PIK3CD (inhibitor; biochemical pActivity 6.86); PIK3CA (inhibitor; biochemical pActivity 6.62) -> GW482059X
PIK3CD (inhibitor; biochemical pActivity 7.65) -> parsaclisib
PIK3CD (inhibitor; biochemical pActivity 7.93); EGFR (inhibitor; biochemical pActivity 5.87) -> GSK306886A
PIK3CD (inhibitor; biochemical pActivity 9.1) -> compound (S)-29 [PMID: 37606563]
PIK3CD (inhibitor; covalent; biochemical pActivity 8.1) -> PD135282
PIK3CG (biochemical pActivity 4.7) -> PD241711
PIK3CG (biochemical pActivity 4.77); PIK3CD (biochemical pActivity 6.75); PIK3CB (biochemical pActivity 4.96) -> PIK-39
PIK3CG (biochemical pActivity 5.1); PIK3CA (biochemical pActivity 5.62); MTOR (cellular pActivity 5.41) -> PD181601
PIK3CG (biochemical pActivity 5.13); PIK3CA (biochemical pActivity 5.63); MTOR (cellular pActivity 6.82) -> PD181580
PIK3CG (biochemical pActivity 5.29); PIK3CA (biochemical pActivity 6.18); MTOR (cellular pActivity 5.6) -> PD180005
PIK3CG (biochemical pActivity 5.4); PIK3CB (inhibitor; biochemical pActivity 7.34); PIK3CD (biochemical pActivity 7.7) -> GSK2328680
PIK3CG (biochemical pActivity 5.42); PIK3CA (biochemical pActivity 5.92); MTOR (cellular pActivity 9.52) -> PD083558
PIK3CG (biochemical pActivity 5.44) -> PD226089
PIK3CG (biochemical pActivity 5.55); PI4KA (biochemical pActivity 7.8) -> GSK-F1
PIK3CG (biochemical pActivity 5.6); PIK3CA (biochemical pActivity 6.11); MTOR (cellular pActivity 9.3) -> PD081472
PIK3CG (biochemical pActivity 5.9); MTOR (biochemical pActivity 9.34); PIK3CA (biochemical pActivity 6.83) -> PD083412
PIK3CG (biochemical pActivity 6.03); PIK3CA (biochemical pActivity 5.62); MTOR (biochemical pActivity 7.51) -> PD083940
PIK3CG (biochemical pActivity 6.6); PIK3CA (biochemical pActivity 5.35) -> AS-604850
PIK3CG (biochemical pActivity 6.62); PIK3CA (biochemical pActivity 7.08); MTOR (biochemical pActivity 9.14) -> PD084605
PIK3CG (biochemical pActivity 6.72); PIK3CA (biochemical pActivity 7.68); MTOR (biochemical pActivity 9.1) -> PD083830
PIK3CG (biochemical pActivity 6.82); PIK3CA (biochemical pActivity 7.77); MTOR (biochemical pActivity 9.3) -> PD085234
PIK3CG (biochemical pActivity 7.03) -> PD129032
PIK3CG (biochemical pActivity 7.11); PIK3CA (biochemical pActivity 7.6); MTOR (biochemical pActivity 9.46) -> PD082993
